Gene set: PDPK2P human kinase ARCHS4 coexpression
Species: Homo sapiens
Database: Enrichr library ARCHS4 Kinases Coexp
Set type: genes whose expression correlates most with the named gene across public RNA-seq samples
Resource: http://amp.pharm.mssm.edu/archs4

Genes (299):
ABCB1, AC004381.8, AC005779.2, AC009120.3, AC010547.9, AC023908.1, AC025263.3, AC027682.1, AC068279.3, AC092835.2, AC093724.2, AC096579.13, AC097374.2, AC098826.5, AC108938.5, AC131097.4, AC213203.1, AC243587.1, ACTL8, AF011889.5, AGAP13P, AGAP5, AGAP9, AGO2, AKAP13,
AL365273.1, ALX3, ANKRD20A17P, ANKRD62P1, ANTXRLP1, AP000347.2, ATE1OSP, ATF7, ATXN2L, BEND3P3, BMS1P1, BMS1P2, BMS1P3, BMS1P4, BMS1P7, BP-2171C21.2, BP-2189O9.2, C3orf85, C5orf67, CASP8AP2, CCDC150P1, CCDC180, CCDC85C, CD99P1, CDK12,
CDK3, CDRT15, CEACAM20, CERS6, CHST4, CICP14, CLSTN2, CR848007.2, CREBBP, CSNK1G1, CSPG4P10, CSPG4P11, CSPG4P13, CSPG4P5, CT83, CTD-2104P17.1, CTD-2285G11.1, CTD-2547E10.6, CUL9, DEFB109A, DEFB109D, DNM1P51, DNMT1, DUXAP8, DUXAP9,
E2F4, EIF4ENIF1, ENPP7P4, EP300, FAM91A1, FAM91A3P, FLVCR2, FOXK2, FOXN3, FUT4, GABRR2, GDF9, GLUD1P6, GOLGA8M, GPAA1P1, GS1-114I9.3, GS1-259H13.13, GS1-600G8.4, H1-8, H2BC16P, H3-7, HAPSTR1, HCFC1, HCG22, HCG27,
HCG9P5, HMGN2P5, IFITM4P, IFNWP19, IMPA1P1, INTS3, JRK, KDM8, KIAA0040, KIZ, KMT2B, KMT2D, KRT18P60, LDHAL6B, LIMD1, LMAN1L, LMO7DN, LMOD1, LRRC37A15P, MALL, MALRD1, MAPKBP1, MC1R, MED13L, MGAM2,
MLEC, MPRIP, MROH1, MRPL35P3, MTMR3, MYADM, NAA60, NBPF1, NBPF4, NBPF5P, NEURL4, NFAT5, NFATC3, NUMA1, NUP210P3, NUTM2A, NUTM2B, NUTM2D, NUTM2E, OGFOD2, OPLAH, OR2A1, OR2A20P, OR2A4, OR2A42,
OR2A9P, OR2C3, OR6E1P, PABPN1L, PARGP1, PCBP2, PCGF3, PDPK1, PDPR, PDXDC1, PDXDC2P, PDZK1, PDZK1P1, PFN1P3, PFN1P6, PFN1P8, PGBD4P3, PINK1, PIWIL4, PKD1L3, PKD1P1, POLDIP2, POM121, PPP1R2, PPP1R2P1,
PPP1R9B, PPP2R2D, PRIM2, PRR12, PRSS51, PTCHD3P1, R3HDML, RBBP4P2, REP15, RNASE4, RNF186, ROCK1, RP11-106M3.2, RP11-119F19.4, RP11-119J18.1, RP11-1212A22.1, RP11-1221G12.2, RP11-1223D19.1, RP11-1223D19.2, RP11-123K3.4, RP11-141C7.2, RP11-141C7.5, RP11-146B14.1, RP11-231C14.6, RP11-23J9.6,
RP11-23J9.7, RP11-250H24.2, RP11-274B21.2, RP11-303G3.6, RP11-343C2.7, RP11-343C2.9, RP11-369J21.13, RP11-382B18.5, RP11-392E22.5, RP11-403I13.4, RP11-403I13.9, RP11-403P17.5, RP11-43F13.1, RP11-456N14.6, RP11-458D21.5, RP11-495P10.10, RP11-496H1.1, RP11-505K9.4, RP11-508N22.9, RP11-50E11.2, RP11-574E24.3, RP11-641C17.4, RP11-64D22.5, RP11-697N18.3, RP11-69H7.2,
RP11-726G23.12, RP11-755J8.1, RP11-77K12.5, RP11-815J4.6, RP11-885B4.2, RP11-903H12.5, RP11-958N24.1, RP11-96C23.11, RP3-465N24.5, RP4-614O4.11, RP4-803A2.2, RP5-1173I20.1, RP5-937E21.8, RPTOR, RSU1P3, SCAMP1, SDHAP1, SEC16B, SELENON, SLC25A24P1, SLC30A5, SMG1, SMG1P2, SMIM2, SMIM31,
SMURF1, SMURF2P1, SNX18P2, SNX18P26, SPEN, SPTLC1P1, SRCAP, SRRM2, SSPN, ST3GAL1P1, STRIP1, SULT1A3, SULT1A4, SUPT6H, SVIL2P, SYNE3, SYNM, TAOK1, TBC1D14, TENT4A, TET3, TMEM139, TMEM238L, TNRC18, TRAPPC10,
TRIOBP, TRRAP, TUBA3D, TUBBP5, UBE2L2, UBE2Q2P6, UBR4, UNKL, VN1R7P, VPS11, WASH5P, WFIKKN2, XX-FW81066F1.2, XXBAC-BPG181B23.6, YTHDF3, ZBTB45P1, ZBTB45P2, ZFP92, ZNF316, ZNF512, ZNF518A, ZNF705A, ZNRF2P2, ZSWIM8
